Organism: Homo sapiens
Source: Enrichr library ENCODE Histone Modifications 2015
Set type: genes marked by a histone modification in a cell type, from ChIP-seq
Resource: http://genome.ucsc.edu/ENCODE/downloads.html

Genes (2060):
RUNX1T1, C16orf86, MTARC2, H2AC4, YTHDF2, MCMBP, NXN, SYNE1, LOC375196, PRKAR1B, OBSL1, UAP1L1, MIR4683, TTLL11, KLC4, NME3, YWHAQ, INKA2, LOC643837, MAEA, TRIM47, HCAR1, LOC389765, PFN4, CHSY1,
CYLD, MIR4707, CCDC142, POLR1G, ISL1, KLF16, SSH2, POLE, RIMS2, S100A13, CERS2, ACVR2B, BRWD1, UBE3B, ZSWIM4, ZFP69, H2AC13, TBC1D9B, BACH2, EBF2, LOC644145, TMEM91, PARD6B, ZNF503-AS2, F11R,
ZNF518B, PIGU, RAE1, MBLAC1, CHCHD6, SP110, LOC100133315, RAB27B, IDI1, KLHL17, KIAA0586, CHD3, NAP1L4, TRMT2B, GLDC, CTC1, PRR5-ARHGAP8, BAMBI, WBP1, MDGA1, LRFN4, THBD, SPATA24, MIR1539, RARRES1,
ZMYND12, KLF9, H2AC20, LOC154761, ARHGAP20, NALF1, NR2C2, AURKB, CTBP1-DT, LOC100132111, MIR760, IRX5, CHLSN, SEC11A, SGCD, CDC14B, CXCL2, FGF22, PMS2P5, SYCE2, IMMT, C5orf63, AGPAT5, LOC100506649, MEGF9,
TRAPPC2B, BIRC3, GRIN3B, FAS-AS1, SMG6, ZNF658, BEAN1, KAT6A, LONRF3, AHSA1, LRRC34, TTC23L, TEKT4P2, RAB43, CLXN, FAM111B, PABPC3, NCKAP5, GPR27, RBM12B, ESM1, MIR4645, COQ6, LOC440700, CPEB2,
SAMD9, CFAP144, DKK1, LOC388906, CACNB4, DNAJB12, ZNF440, LOC100506686, ZNF711, EN1, ZNF16, LINC00526, UBE2S, FMNL2, RNF103-CHMP3, PIGB, HS3ST1, GSTP1, ANKMY1, FAM219B, SYT14, ARMC7, KY, TMEM185B, DNAJC6,
BCL10, ZNF763, MOB2, CTTNBP2, BOD1L1, PRDM1, SERF2-C15ORF63, AFG1L, P3H3, G6PD, GULP1, SNORD2, C20orf96, TUBA4A, FER1L5, ACP3, PNMA8A, YY1AP1, ZNRF3, PSMB5, DOK7, ALDH16A1, WDR26, BOK, AGPAT1,
HERC1, DNAI1, TMEM86A, NUP160, CRY2, FAM151B, LOC728723, WDR70, HIPK1, PIR, FBXL15, CLN5, SNRPD3, LOC729678, PTBP2, GLRA2, DERL3, XAF1, CXXC1, ZNF721, SUDS3, MARK2P9, SFI1, ZBTB8B, ZNF771,
DDO, PRMT2IP, CORO1B, CRY1, PRKCA, TBX6, ZNF428, MIR212, UBXN2A, NUCB2, SIRT1, CLN3, MDK, ADORA2B, GPR37, OTUB2, PIGS, MRPL38, SKOR1, MYO18A, NFKB1, PPFIA3, MAT2A, LOC642846, ASXL1,
NTPCR, KDR, UNC93B1, POC1A, NRARP, TMEM167B, CLHC1, BAZ1A, CASP9, NKD2, CCDC61, MIR4740, ZDHHC21, HNRNPUL2-BSCL2, ZDHHC14, NYAP1, MIR4787, DNAH10, FOXD1, LNP1, MBD3, MAP3K21, ESRRA, MIDEAS, MIR99B,
MPHOSPH10, AHCYL2, FBXL4, ESPL1, RABIF, CRYBB2P1, LOC100131193, HAS2, THAP7-AS1, MIR3656, UBLCP1, SETD9, LOC729156, USP53, RASA1, FIS1, H4C3, EFNB2, PCDHGA10, RPS26, MANEA, HAPLN1, CNTN1, P2RX5, CEP162,
YJU2, RCAN1, SCP2, ROGDI, CMTM7, CNIH3, HOMER2, MAP3K6, SWSAP1, TMEM244, PBXIP1, SNORD95, FTSJ3, TONSL, ACOX1, MAP1B, ENO1-AS1, CDC42EP3, CORO1A, YWHAH-AS1, P2RX5-TAX1BP3, ZNF768, BID, C2CD2L, RALY,
LINC00028, MIR611, UBN1, SNORD61, IFT70B, LOC286002, CNPY2, CYB561D2, SP9, PPP4C, LENG8, HOXA13, KCNJ8, HSPB2, SLC12A2, TIMM13, AKAP8, CPEB1, STUB1, KIAA0513, MIR3936HG, SCAMP2, PFKFB2, FLT1, LAYN,
PDE8A, SNRPA, AIF1L, DCC, HSBP1, MINAR1, MED24, PCOLCE2, TRPC3, DLG1, KAT2B, PLD1, SLC2A1, FBXO25, PRKCE, GFRA2, REL-DT, RAI1, ERCC1, EIF4E1B, RANBP9, DDX1, TBX2, EXOSC8, FOXQ1,
LOC286059, ACADL, MIR1292, GTF2A1, SMIM26, FAM86C1P, PRRT1, BTD, CFAP46, ARMC5, AIFM2, PPP1R12A, ZNF155, UNK, ATL3, NUP153, STK3, E2F6, ATP1B2, PIEZO1, DISC1, MRTO4, MCOLN3, DOCK1, ERAP1,
LOC100630923, HMG20A, PEX39, BRME1, ENO4, TMEM74, PPIL6, MT3, DNAJC4, CDCA2, CDK2AP2, RDH14, RPS10-NUDT3, C1orf53, ALDOC, PCDHGA6, PGAM1, RESF1, ERCC8, HNRNPUL2, CAMSAP1, ABI3BP, ELL3, EGLN3, PRR18,
CXCL3, RNF215, LINC01138, HIP1R, MRPL45, LINC00472, SLC35E2B, LOC646762, ZBBX, JHY, ICA1L, SCG5, STARD4, EPM2A, PPP1R9B, KCNH4, LOC375295, ADAT3, DRC8, HCN3, EZR, VPS37C, DPP3, TACR1, DYRK1A,
GPT2, CEBPA, MAP3K1, ARID2, CBS, LOC728743, FBXO30, RAB39A, FBXO44, NPHP3-AS1, PIGX, C2CD5, KIRREL2, MAST2, DNAJC28, CMTM6, PYGO1, MYB, GALNT3, AMER2, TYW1, RAET1G, MFGE8, PCDHGA3, ABCD2,
LOC400891, CARINH, LOC654433, FBN2, PANK4, CYB5R2, GBP1P1, IER5, QKI, UBA6, LOC402160, H2BC12, TFAP2E, SNORD68, H4C9, LOC100507055, CLTC, CCDC50, RNF146, THAP4, CTDSPL2, NPAS3, DBIL5P, PLEKHM1P1, LOC439949,
DIRC3, TNFSF13, ZCCHC2, RNF43, DNAJC13, ZFP36L1, ADRA1B, FBXO45, IGFBP3, REV3L, SH3BGRL, IRAK3, KCNAB2, MACF1, ADAMTS5, LYSMD2, TMEM98, ARHGAP6, EVC, CDC42BPG, GLIPR1L1, CENPM, SOWAHD, LOC100507589, NME6,
SLFN12L, RPS10, TAF4, H4C2, BRPF1, JADE1, TERF1, SHISA4, NOG, ZNRF2P2, LRRC71, SYPL1, FBXW8, SS18L1, ZNF717, LOC595101, NOCT, KIF6, PALS2, TMEM130, KDM4A, FIGN, DIS3L, HSPA7, C3orf38,
FXR2, IRS2, TFPT, SHROOM4, HTATSF1, FBXL13, SNORD16, IFT25, ZNF629, MIR484, SLC25A33, EEF1A2, MIS12, FAM171A1, MRPL48, GTF2H2C_2, GRWD1, INTS15, ADCY9, MICOS13, CCDC85B, GLT8D1, DSP, RPL39L, LOC100133612,
ME1, COCH, CGGBP1, VSTM5, TOMM70, AADAT, CIART, SGK3, TFAP2A, NOTCH2NLA, LOC100287482, MIR4638, MOV10, ITPRIPL1, H3C8, PKIG, ANKRD11, CYP39A1, PTMA, MPV17L, MRPL53, NUP62, PTPN21, CAMK2D, RGMB,
LOC440434, ATP5ME, PEF1, GNG5, ABLIM1, CHN1, MIR3678, ZNF804A, TIGD3, LOC100506757, AAK1, MIR1470, LARP1B, CRNDE, PPP1R35, DIPK2A, ZNF682, TDRD9, TXNL4B, LOC100134713, ZNF605, NR6A1, TAF3, NUS1, PILRB,
DHRS4L1, MERTK, SLC39A8, PDCD7, TM2D1, MPZL3, LRRCC1, MYRIP, COX10, CITED1, FOXA1, TMEM151A, MIR4754, VAMP3, QPCTL, DCPS, RGCC, DDX39B, FAM76B, TMEM181, SEMA6A, DNAJC7, HOXB13, NEU3, MIR3661,
FDX1, IGSF3, ILDR2, THEM4, KCNK13, LOC100506930, CORO7-PAM16, TM6SF2, TMEM63A, RNF139, GSTA4, UBE2H, TMEM62, GADL1, LOC100507462, MIR935, IFT80, NCS1, TMEM204, FRMD5, ZNF177, MIR330, EML5, AKAP13, CHCHD10,
STBD1, CMPK2, DBF4, THAP3, CIMIP6, CCNJ, NONO, COA6, TPRG1L, CERCAM, SNX33, ANXA6, LOC100129387, ZNF133, SOX2, FHIP1A, LEPROTL1, MXI1, DENND10P1, BYSL, MAP3K9, CABCOCO1, MLF2, CPS1, CDON,
HAAO, DNAAF11, OXSR1, EOGT, LIF, NAA38, OTUD3, EPHB2, NEURL3, AGO2, ANKRD20A5P, TMEM201, H3C13, MACROH2A2, NICOL1, RBM20, TOB2P1, PRXL2B, UNC45A, RAET1K, PRKCH, SLF2, ANKEF1, AGTR1, NBPF1,
PROS1, DR1, TBC1D19, KBTBD3, LOC100192378, ZNF442, OTX1, DISP3, YEATS4, FAXC, ATP6V0CP3, SAPCD2, ZNF815P, CRLS1, TGIF1, CYB5D1, NPRL2, PHPT1, RFTN2, UGT8, KHDC1, DLX6, ZNHIT1, ITPR2, LIG3,
INTS13, GPR160, TRMU, MEIG1, NIPAL2, COPA, LOC100506428, TUBGCP2, WDR11, COXFA4L2, MIR2682, PRICKLE4, PYGO2, PLCB4, CCSER1, VWA3B, AVL9, DHX57, CHSY3, PSCA, NFIA, TXLNA, PCBD1, ZNF592, JTB,
GATM, POM121C, PSMD6, CEP170, PIP5KL1, POC1B, SNTB2, VSNL1, STK11IP, LOC284408, DHDH, CRELD1, LOC100132774, IDE, ZNF570, PLEKHA2, CAPN15, MIR34A, PCDHA3, ZNF2, SNORA13, ACTC1, ADM2, UBR5, ZFAND1,
MB21D2, AKAP11, LOC100302401, ENDOG, SLC52A1, LHX4, HS6ST3, KIF18B, POC1B-GALNT4, TPRA1, PSMD13, RNF38, BRSK1, ADAM23, TBXA2R, MANSC1, POU2AF3, CPE, KCTD16, MPP2, POLG, ZNF391, CHST3, ARHGEF17, STPG2,
GUK1, PER3, PATZ1, PKP1, DRC11, RPL15, LOC145663, TVP23B, ART5, ST7-AS1, CCDC22, ZNF334, GPR150, EDA2R, TMEM8B, ZFYVE28, SYNGR4, RALGAPB, DYNC2I2, INPP5J, ZNF148, C4orf51, PLOD2, TGFB3, STK32B,
DAW1, CACYBP, LHFPL1, CASKIN1, PBDC1, DHX30, SCRIB, PDE4DIP, APAF1, SHOX2, ASXL3, PAQR5, CBLL1, DPY19L2P4, PARP3, B3GNT7, FDXACB1, JAZF1-AS1, HTRA2, ANKRD42, MIIP, LINC00574, KIF19, LANCL2, OTULIN,
RPS19, PROSER2, LPAR4, ZFP1, FBXL2, TSPYL3, OGFR, ANXA2R, ZMYND10, YIPF6, MIR3651, PEX14, BACE2, LOC100132352, FSTL3, ZNRF2P1, MYO1D, ENKUR, POM121, CRIP3, VGLL3, HOMER1, RAPGEF3, SH3TC1, APOM,
SH2B1, HTT-AS, KCTD11, RSPO3, SEPTIN7P9, SETD7, TNRC18, PGAP3, ENOSF1, SUPT6H, LOC100130451, WDR45, DAPK1, CDK11B, SEC22C, CRYBG1, TSNAXIP1, C1QBP, MACROD1, PLAC9, DORIP1, CDK2AP1, FAN1, TARBP1, GPR173,
SCYL3, LAMTOR5, AQP5, PIM3, METTL24, RFX7, LINC00240, PPP3CC, HAPSTR1, MIR3124, JOSD1, EPHA2, CTDNEP1, CCDC134, CCDC102B, NECTIN3, ACOT12, LOC400752, SNORA84, SMG7-AS1, PSTPIP2, PLXNC1, TRAPPC4, CARD8-AS1, GPN1,
PITPNC1, ZXDA, CXADR, SPMIP4, TMEM240, FAHD2B, PATJ, PIGV, HMCN1, CERS5, PM20D1, PCDHGA2, DPYSL2, RBCK1, CALB2, SNORA78, DDX19A, YPEL2, MCM7, RUNDC1, RPS27L, NIPA1, HEXIM1, CUL3, JRK,
FST, SGSM3, RFC4, HS3ST3B1, LINC02872, LMAN2, ZSCAN16, SLC41A1, VMA22, DIS3L2, NKX2-2, ELP1, EIF3L, LOC100133091, H2BP1, DNAH14, RIBC1, BCR, ADAMTS7, GYG1, NEK8, KIAA0319L, TMEM64, PLEK2, MARCHF8,
LINC01465, KIF9-AS1, GID8, LOC100630918, WASH2P, PBX4, LOC100288069, MIR193A, SH3GL2, ARIH2OS, ZNF787, COL7A1, ZNG1B, DPH6, MYH7B, MEX3A, AMOT, CDK13, OASL, GLYCTK, CXCL1, IGSF9, LENG9, EGR4, SORT1,
LOC387723, LCORL, TMEM123, ADGRG6, PRDM16, SNORA48, CHRDL1, RASA2, CTU1, NDFIP2, STMND1, METTL5, ARHGAP31, NUP42, GNMT, KANK3, TRERF1, KDM5A, WHAMMP2, ZBTB20, CDT1, COL23A1, FBXW7, CTDSP1, OTUD1,
SETD4, SPDYA, MARCHF9, ZNF446, ZNF286B, NR2F6, AGL, STX10, CHRNA5, DSCAM, NKAPL, BAIAP2, CCNT1, PRDM10-DT, RAB42, LOC401463, PTPMT1, SLC33A2, SNRPC, FLJ16779, IL12RB1, FAM91A1, DECR1, SNTB1, NIPSNAP1,
ZNF862, NUDT15, FAM117B, LRRTM1, BMP2, DPY19L1, CFL2, DDX5, TTC9, HSPA6, PPP2R5A, ZNF688, SLC22A4, RHOB, CLUHP3, MATCAP2, TRNP1, MCM3AP-AS1, PCDHGB2, NNMT, SPCS1, SESTD1, PLAA, C17orf107, UBE2L3,
CORO2B, MIR125B1, MIR210, FZD2, MED14, NRP2, IAH1, UBN2, TBCB, MROH8, SUPT7L, COA4, SPRED1, STAC, OCIAD2, SENP1, H2BC18, NFATC2, DLG3, C1orf216, LPIN2, HSD52, FOXP1, RUSC1-AS1, FAM181B,
MIR4449, RNF175, PTGR3, MYCBP2, CLMP, MVB12A, DLX3, B9D2, MIR17HG, ELAPOR1, SNORD76, PCDHGA9, TRMT11, TLCD5, INGX, SIK3, ZNF493, FBRSL1, CAPRIN2, CYP51A1, STT3B, EDF1, CHMP4A, AP5B1, DYNC1I1,
NRM, MAPK15, TTC31, LRRC45, CLPB, CEP250, PRKG1, ANTKMT, CNOT9, GOLM2, TAF6, CCDC90B, TMEM25, CLPSL2, HSD17B7P2, ZNF365, LSM5, RBKS, LOC100128822, LYRM4, CNN2, SPACA5, TBCK, RASSF5, RASSF2,
ZNF740, FBXW11, FANCF, ZSCAN1, NUDT5, TRAF3IP2-AS1, DEDD2, TRIM62, LENG1, AS3MT, MBNL3, DGKD, MTNR1B, ACBD3, PSMA4, HAR1B, CA12, ADIPOR1, CHERP, MYORG, UBE2V2, ABCG2, FABP5P3, ARFGEF1, PELP1,
KBTBD11, ADAMTS2, CCS, RHOC, CRYAB, H2BC26, UBTF, ZFX, SMO, HMSD, SESN3, HTR7, ELP6, CERT1, CD274, GPR161, TIMM17B, GDPD5, SLC18B1, SYN1, COL25A1, ORC4, RPRML, LOC643037, QRFPR,
LOC728024, TCP11L1, PDPR, MIXL1, ULK1, WWTR1-AS1, RAB3C, MKRN2, ZCWPW1, RABL2A, C1orf35, PKIA, ING5, BST1, BAK1, SMIM7, ZNF444, FGFR1, SNORD54, C3, LY6S-AS1, MORC2-AS1, UBE3C, STON1-GTF2A1L, SOX12,
CA5B, NPY1R, FRMPD4, CEP57L1, DZIP1L, LRRC42, ZSWIM7, SLC7A8, HEXA, ISY1, TP53INP1, SMAD3, HCN1, MRPL4, HEXB, PCDHGB5, PCDHGB7, ELF4, AKIRIN2-AS1, APBB1IP, LOC220906, SDC1, CGREF1, BPNT2, CHAF1B,
LOC340544, LYPD6B, CTSA, ZNF510, LOC100507173, KIF1B, FAM218A, CNR1, EIF1AX, LAP3, C17orf75, CXCL14, ZBTB44, H2BC15, C11orf91, TP53BP1, NUBP1, SLC6A6, ZNF879, ZNF687, LAMA3, MEMO1, ARHGEF11, SLC68A1, LIN9,
APOBEC3D, DST, ZMAT1, IGF2R, GPN2, ZDBF2, ENKD1, ADRA1D, CEP97, CFAP251, PPP1R42, EPB41L4A-AS1, SRRM2, LOC100131366, QDPR, STAT5A, NMB, COL6A4P1, TOR4A, MAPKAPK5-AS1, HECW2, CRABP2, SLC25A38, PDXDC1, ZNF354C,
LOC439994, ECI1, HDHD5-AS1, SYT9, PCDHB9, ZNF286A, LOC100128640, RPP40, TMEM217, CSTB, ZNF471, MED22, MOGAT1, H3C2, SSR4, LOC388588, DNAH3, TMEM138, PFDN4, RO60, PKN3, LOC388630, NAGLU, FMC1, TBC1D1,
DNAAF19, FBXL19, RAB33B, CNKSR2, ITGA3, ZBTB37, SIAH1, FAM174A, CARD10, MEAF6, PGGHG, SAMD12, LOC440600, PLPP4, ADGRF3, SERTAD4-AS1, COL8A1, PCDHGB4, MLST8, SEC24B, SNORD74, TASOR, MADD, LOC728084, SLC37A2,
VWA1, NIPSNAP3A, THAP8, HSD17B7, DNAH11, INPP5E, LOC100129250, HSPB2-C11orf52, MIR3613, MT1F, TMEFF1, SNORD43, PF4, IFIH1, ZNF773, LTBP3, HIPK3, PFKFB4, TYW1B, CPOX, NHLRC1, OXCT1, RSPH3, LRBA, PCDHGB3,
RANBP1, CTNNA1, APIP, EFNA4, ALOXE3, PAGR1, CD164, NIPAL4, IGFBPL1, LRRC8C-DT, PGBD2, SNORD18A, MAFG, UNC5D, MAP3K4, ZFYVE9, ZNF843, PIK3CD, ADGRA3, GBE1, LRIG3, FMNL1, TNFRSF21, ZNF775, KPNA3,
GJA3, GTF3C2, PABPC4L, DYSF, FOXF2, CREB3L1, TMEM248, LMNB1, CNTFR, CNPY3, SLC9A8, YBX1, TMEM53, C1RL-AS1, ZYG11A, SMIM13, AP4S1, IFT172, EIF2B5, CCDC28B, GPATCH1, CCDC97, PRSS12, CDC25A, SH3GLB1,
LOC153684, EFCAB10, CTBP2, LMNTD2, SLC2A4, SMURF2, C6orf147, VPS4A, HAPLN3, TRAF5, SNORD55, SMCHD1, LOC100505687, LOC643770, ANO5, MARCHF4, NICN1, WNT9A, ADAMTS19, MAP1S, PDE9A, NSUN5, ADAMTS8, ALDH5A1, GEN1,
MIR3665, RPP25, FRMPD1, TLCD4-RWDD3, RARB, CENPO, CYP2S1, RELN, ACIN1, FJX1, ARID5B, CTDSP2, PMS1, USP34, METTL18, SLC12A5, SLC71A2, SCYL2, KHDRBS3, MEIS1, GSTO2, ATXN7, RAB15, LOC100130950, KCTD21,
LOC100506746, MIR155, FAABTP, PNPLA7, ITGAV, FIBCD1, LOC100288974, GTF2H2C, CLEC3B, GADD45G, ZNF784, DGCR8, NDUFAF2, HEXD, RYBP, SIMC1, PSMA1, CITED4, PAXIP1, PLXNA4, SPATS2, LOC645513, STARD8, NSUN7, E2F2,
SPATA33, AUTS2, TLK2, TRPC1, NUDT8, NCAM1, RAB40C, THOC3, CLCF1, SP3, LOC100506394, TRPS1, CD2AP, MOCS2, ZNF335, CSAD, ZNF628, ZCCHC14, ARRDC2, NPEPPS, LOC220729, FAM161B, NOPCHAP1, WASHC2EP, CLPX,
H3C3, CYTL1, ARSD, PRKD1, CLDN23, CLSPN, NMRAL2P, RIC3, RPL27A, MRI1, LRCH3, PDZD7, TAOK1, ITGB5, PAN3-AS1, PSMD14, MIA3, SHROOM2, SAC3D1, ZNF697, EFHD1, PDCD5, SRSF8, TSGA10, LOC100499177,
ZNF84, PACS2, SPOCD1, CSRP1, FAM185A, BRD3, PLEKHO1, PADI2, PLOD3, SPTSSA, PTPN11, A1BG, MIR9-2, ZNF85, NFU1, UMPS, LOC728819, PRDM10, CT62, ZNF833P, CCDC77, MOGS, SLIRP-OT1, LOC93622, SPTSSB,
ACSL3, SNORA80B, ORAI1, CCDC174, SP5, CCDC81, RIMS1, LOC100131434, TTLL6, MEI1, EFS, CYRIB, FBXO11, XKR9, PLS3, ENPP5, KDM5B, ZNF718, SIAH2, ATP10D, NAA16, MESP1, RHBDL2, ARHGEF26-AS1, CKAP4,
SPRY1, ACVRL1, TMTC2, DIXDC1, DCAF1, FAAP20, SCNN1G, SNORD49B, TXNDC12, AGBL4, GPR162, SGMS2, COLGALT2, EML2, PDCD10, RTN1, EWSR1, HLA-L, BCAP29, DUT, ABCE1, EPC2, COX15, PPP6R3, PRPSAP1,
ZNF414, TSHZ2, DPY19L2P2, CSF1, ELL2, IL6R, BMP3, BCO2, TOR1AIP1, HECTD4, LGALSL, GGTA1P, ALKBH7, LOC338799, SERTAD4, GRHPR, SHISAL2A, MAP7, RUNX2, CDK6, GCLM, CRYZ, COPS8, LRTOMT, PDE3A,
SDK1, BCL2L1, STRIP2, RHOJ, ARHGAP11B, MAP2K2, DCAF13, BCO1, CD44, LAPTM4A, MAP4, ZBED3, DIS3, LOC284798, HAND2, EIF4G3, STK38L, LIX1L, UBXN8, LDHC, SRCAP, EPB41L3, MESTIT1, ZNF33A, TRIM7,
MRPL11, TRAPPC3L, MIR199B, TNRC6A, APBB1, PPP1R3G, ITPA, FGFR4, ABCG4, PAIP1, NATD1, GLIDR, IRS1, MIR3190, ZIK1, ST7, NUTF2, HIGD2A, NOVA1, CENPT, MIR92B, RHEB, ZNF587, BBC3, SLC35D3,
RXYLT1, LLGL1, SCCPDH, KCNF1, ICAM2, APLP1, PRNP, WDR82, LOC100507466, RPL23AP82, BRWD3, ZNF140, DKK2, CFAP20DC, LOC100507217, FBXO47, SLC24A3, SP1, LOC100507557, IFI44, NTN4, WBP4, ZNF595, DLGAP1-AS1, CTPS2,
TYW5, ZNF417, POLR2J, LEMD2, PPP1R9A, ZNF782, PPIL1, LOC387647, DNAH8, FGF9, LOC283089, SLC16A9, RORB, PAM, ALKBH5, SIX4, CTNS, BMS1, EEF1D, OCEL1, MICAL1, MIR4492, LOC728392, RAB12, RMND5A,
MTHFS, TAF5L, BMPR2, CLEC2B, CDYL2, PCDHGB1, CCDC122, CYP46A1, ZNF652, FOXN2, MRPS12, DLG4, MELK, KCNT2, LOC100128338, SLC2A13, UBE2I, CORO7, ZFPL1, DENND2B, ZNF544, ZNF608, ITGB8, IQGAP2, TNFRSF10B,
GEMIN8P4, POGK, TRIM28, DPY19L3, MYC, FBXO39, MIR4469, RAVER2, LOC641518, COPG2, BLOC1S6, GPAT3, CHMP4C, CC2D2B, PCDH7, IVD, CMTM3, PCDHGC5, KCNMB4, PEAK1, FILIP1, TLR3, H2AC14, PKHD1L1, HERPUD1,
HOTTIP, PES1, CA13, KLF13, ATAD3B, NUDT19, PPP1R13L, RBMS3, JADE2, ISY1-RAB43, TGOLN2, GPX7, ZFAND3, TNRC6B, ANKRD27, ELMOD1, ZFP64, TMEM17, TBX20, NOL4L, IL17D, SSBP1, TIMM9, YBX3P1, SOX5,
SPATA2, CAHM, TENT5B, CHORDC1, GTPBP3, MARCHF6, MESP2, KIF13B, CFAP77, ZNF702P, JPH1, TBX21, RAB9B, LOC100286793, UPF2, MTMR2, KRIT1, ST7L, TCAF1, SNAP23, PEX11B, PLSCR1, RING1, KCTD20, MAIP1,
NFE2L3, ATP23, MIR99AHG, MIR21, HERC3, PLEKHG2, LOC284648, HSF2BP, CLUH, KAT6B, CCDC28A, MARVELD2, APLN, SYPL2, NOS1AP, LDB1, RAB21, SNORA7A, MAPK1, LOC100505854, P2RY6, DDX3X, ZNF777, LOC100505702, SHPRH,
RPRM, LOC100128252, UPP1, GLUD2, MRPL9, GNG8, TIMM8A, CFAP61, IFT74, PIP4K2B, ELFN2, B4GALNT4, GRB14, HECTD1, NHLRC4, FXR1, ABHD6, SPEN-AS1, ZNF837, ANKS1B, PMS2P3, FYTTD1, ELOVL3, H3C6, CR1L,
KCNJ12, NKX2-1, ZNF547, ZNF200, MTMR4, SLC71A3P, ARID1A, CEP63, TMEM221, EFCAB7, ARPP19, TMEM192, ENPEP, CHRD, FUT2BP, ZBTB4, GLUL, GABPB2, LINC00173, ZNF829, SVIL, SNORA14B, RPRD1A, KHDRBS1, LAGE3,
SCD, LOC100289561, KIF24, ZNF783, ST6GAL1, MIR638, DIAPH2, GARIN5A, APP, TMEM131, ACTL10, COL1A2, PCDHGA4, NEMP2, SCAMP4, FAM241B, CCDC138, RNF19B, MRTFA, ZNF322, IRX3, ENOX1, MIRLET7I, SFT2D1, LACC1,
PSMB2, PI4K2A, GCDH, LOC100507401, MIS18BP1, NPL, FBXL8, LGR4, RPSA2, FLII, STX3, PJVK, ZNF813, YAP1, CALM2, GRAMD1B, RNU4ATAC, LOC100506409, GPR19, MFSD1, ELOVL6, LAPTM4B, C1orf54, AP1S3, PTPRJ,
CPXM2, PIAS4, DARS2, TGFBR1, GSTM4, CNNM2, LOC100134368, H4C12, SNX25, LOC285074, PPFIA2, SLC4A1AP, COXFA4L3, SAMD14, SCN1B, LINC03042, ARHGAP11A, SNORD25, SCAND3, SNORD139, PTGER3, STK35, ZNF662, CCDC74A, MKS1,
NCR3LG1, EMC1, DRC2, PLAGL1, LRRC4C, ZNF22-AS1, TTLL7, STX1B, DPF2, ZNF726, ING1, ADAMTS15, ERVK13-1, ZNF581, RHBDF2, AXIN1, KMT2A, FASTKD2, LATS1, MMGT1, RTN4RL2, SELENOH, MN1, HTR2A, GARS1,
ADPRH, MAPKAPK5, RNU11, RPL23AP7, TLL1, MIR423, ARHGAP29, ST3GAL6, DUSP19, CEP41, CKS2, CAPN1, FBXL7, SHLD1, DUSP2, RNF180, LINC00954, HFM1, MAST4, KIF20A, NPC1, LOC645434, H2BC7, NCAPD2, DEPDC7,
LOC286190, TEP1, MBD6, SUPT16H, CDC123, ARPC4-TTLL3, CDK11A, MARVELD1, CCDC181, S100A10

Set: H3K4me3 fibroblast of gingiva hg19
